Organism: Danio rerio
Source: FishEnrichr library Phenotype GeneRIF
Set type: genes linked to the term through PubMed papers that mention both

Genes (11):
fhl1b, apela, vegfaa, cnr1, pak2a, vegfc, cdh2, ephb4a, cxcr4a, pdgfra, cnr2

Gene set: endodermal cell
